# negative regulation of single stranded viral RNA replication via double stranded DNA intermediate

Organism: Homo sapiens
Source: Harmonizome dataset GO Biological Process Annotations 2023
Set type: biological process
Association: gene-biological process associations from curated gene annotations
Measurement: association by literature curation

Any process that stops, prevents, or reduces the frequency, rate or extent of single stranded viral RNA replication via double stranded DNA intermediate. (Gene Ontology, GO_0045869)

Genes (15):
AICDA, APOBEC3A, APOBEC3B, APOBEC3C, APOBEC3D, APOBEC3F, APOBEC3G, APOBEC3H, HMGA2, INPP5K, MORC2, MPHOSPH8, RESF1, SETDB1, TASOR

Link: http://amigo.geneontology.org/amigo/term/GO_0045869
